# A4FUK

Organism: Homo sapiens
Source: Harmonizome dataset CCLE Cell Line Gene CNV Profiles
Set type: cell line
Association: gene-cell line associations by copy number variation of gene across cell lines
Measurement: copy number variation by microarray

High copy number (593):
WDR1 KRT85 EIF4B BHLHE41 SSPN MIR4302 MIR5087 LARP4 LOC100335030 FAIM2 MCRS1 LOC283332 BCDIN3D-AS1 NCKAP5L KCNH3 FAM186B BCDIN3D PRPF40B TMBIM6 SCN8A FIGNL2 ANKRD33 TMPRSS12 TAMALIN ATG101
ACVR1B NR4A1 LINC00592 ACVRL1 KRT80 LINC02874 ATF1 DIP2B GJA8 GPHRB ANP32E PLEKHO1 VPS45 PRPF3 CIART C1orf54 CA14 APH1A RASSF8 RASSF8-AS1 FAM186A ST8SIA1 C2CD5 MRPS21 ETNK1
LMNTD1 OR6C1 OR6C75 OR6C3 LACRT DCD MUCL1 GLYCAM1 C1QL4 TUBA1A TUBA1C SPATS2 TROAP DNAJC22 TUBA1B AQP2 AQP6 MIR1293 COX14 GPD1 CERS5 LIMA1 SMARCD1 RACGAP1 AQP5
ASIC1 PRPH KRT7 LETMD1 SLC11A2 HIGD1C TMT1A NUDT4 CELA1 GALNT6 KRT81 KRT86 MIR920 KRT2 KRT73 IGFBP6 TNS2 OR6C65 OR6C2 OR6C76 OR6C68 OR6C70 KRT18 KRT8 TESPA1
NEUROD4 OR9K2 OR6C6 OR6C74 OR10A7 KRT82 KRT75 LOC283335 NCKAP1L PPP1R1A PDE1B GTSF1 MIR3198-2 SMUG1 CBX5 NFE2 LINC02381 HNRNPA1 SOAT2 CACNB3 DHH KMT2D RHEBL1 LMBR1L FMNL3
SLC4A8 DAZAP2 BIN2 CSRNP2 SMAGP POU6F1 TFCP2 LINC00477 KRT74 KRT72 KRT71 KRT78 KRT79 KRT3 KRT1 KRT76 KRT4 KRT77 OR2AP1 TMT1B OR10P1 SLC39A5 CNPY2 TMEM198B DNAJC14
MMP19 ORMDL2 GDF11 SARNP CD63 RDH5 OR6C4 ECM1 FALEC TARS2 RPRD2 PIGN CTSK CTSS KRT84 KRT6B KRT6A KRT5 KRT6C KCNJ8 HOXC4 HOXC5 FLJ12825 MIR615 LOC100240735
HOXC13-AS HOXC10 HOTAIR HOXC13 HOXC11 HOXC12 LOC100240734 HOXC6 MIR196A2 HOXC8 HOXC9 ATP5MC2 CALCOCO1 SLC61A1 ESPL1 PFDN5 MYG1 GPR84 MIR148B CSAD ZNF740 SOX5 MIR4701 ADCY6 SPMIP11
DDN DDX23 RND1 PRKAG1 DRC2 WNT10B ARF3 FKBP11 WNT1 KRT83 PA2G4 ZC3H10 RPL41 ESYT1 MYL6B MYL6 SMARCC2 RPS26 IKZF4 PMEL RAB5B CDK2 SUOX DGKA CS
COQ10A PAN2 IL23A PYM1 APOF STAT2 TIMELESS MIP SPRYD4 GLS2 MCL1 ADAMTSL4 MIR4257 HORMAD1 HYDIN2 SLC2A3 SLC2A14 ARNT LOC100652999 ATF7 ABCC9 CMAS BCAT1 RARG SP7
AAAS ITGB7 RBMS2 ZNF385A COPZ1 BAZ2A ATP5F1B SNORD59B SNORD59A BLOC1S1 ITGA7 BLOC1S1-RDH5 ANKRD52 NABP2 ENSA GOLPH3L SNORA2C MIR1291 SNORA2A KANSL2 SNORA2B CCNT1 LALBA OR8S1 NPFF
RNF41 IRAG2 LINC02909 H1-7 ZNF641 SDR9C7 RDH16 ITGA5 HSD17B6 NACA PTGES3 KRAS ANP32D LYLDT1 STK32B PCED1B PCED1B-AS1 MIR4698 AMIGO2 OVCH1 SP1 BICD1 PCBP2 AMHR2 PRR13
MAP3K12 TARBP2 KLHL42 GOLGA8S DNAI7 ETFRF1 PRIM1 CCDC184 OR10AD1 PFKM ASB8 SPRYD3 SKP1P2 PTHLH CACNG2 RAC2 SSTR3 IL2RB C1QTNF6 TMPRSS6 TMEM106C LINC00938 SLC38A4 ERGIC2 FAR2
MRPS35 REP15 MANSC4 SENP1 ACKR5 MYO1A ZBTB39 TAC3 SLC48A1 IFT27 PVALB NCF4 CSF2RB RERGL COL2A1 SCAF11 SLC38A1 ARID2 PLEKHA8P1 CYTH4 LRIG3 NOL12 STAT6 CCDC91 ELFN2
RPAP3 ENDOU RAPGEF3 LL22NC01-81G9.3 TST CIMIP4 MPST KCTD17 VDR SLC38A2 BMAL2 INTS13 TM7SF3 FGFR1OP2 RACGAP1P1 DBX2 MIR3974 PPFIBP1 SMCO2 LGALS1 SH3BP1 CDC42EP1 LGALS2 MIR659 MIR658
GALR3 ANKRD54 PDXP STAC3 R3HDM2 COXFA4L2 SHMT2 NAB2 HDAC7 NEMP1 EIF3L GCAT H1-0 TRIOBP NELL2 ANO6 TWF1 IRAK4 PUS7L ADAMTS20 ITPR2 ERBB3 MFNG CARD10 GGA1
PIR PIR-FIGF MIR4534 SOX10 POLR2F LRP1 NXPH4 MIR1228 STK38L LRRC42 MIR33A MAFF GOLGA6L6 PPP4R1 CHEK2P2 C22orf23 MICALL1 PLCZ1 CAPZA3 CHADL MCHR1 SLCO1C1 PDE3A NOMO2 GOLGA8CP
TMEM117 SLC16A8 PICK1 REREP3 HSF2BP MIR1281 CBX6 DNAL4 NPTXR TOMM22 JOSD1 SUN2 GTPBP1 FAM227A CBY1 OR4N4 ST13 MIR4766 TMEM184B AEBP2 LOC100506393 APOBEC3A OR4M2 WBP2NL OR4N3P
SACK1F L3MBTL2 LOC100130899 DNAJB7 SEPTIN3 CCDC134 NBPF11 RBX1 BAIAP2L2 TOB2 PHF5A KDELR3 KCNJ4 DMC1 CSNK1E HERC2P3 ABCC6P1 TNFRSF13C SHISA8 SMIM45 CENPM RANGAP1 EP300 ADSL DDX17
GRAP2 C22orf46P XPNPEP3 TNRC6B POLR3H ACO2 CSDC2 PMM1 PIK3C2G TEF MRTFA SLC25A17 ENTHD1 SNU13 SREBF2 INHBC ARHGAP9 PLEKHA5 ATP23 DESI1 XRCC6 CBX7 PDGFB ATF4 RPS19BP1
CACNA1I ZC3H7B DDIT3 MARS1 GLI1 INHBE MEI1 APOBEC3C APOBEC3D LOC100506844 APOBEC3H MIEF1 SNORD83A SNORD83B SNORD139 SNORD43 RPL3 TAB1 LOC100506472 MGAT3 SYNGR1 MBD6 CDYL2 CXADRP2 LOC646214
APOBEC3G APOBEC3F APOBEC3A_B DCTN2 DEFA3 DEFT1P2 DEFT1P MSI2 CTDSP2 MIR26A2 LOC727924 KIF5A SAMD9 PLA2G6 MTERF1 CYP51A1 AKAP9 TSFM AVIL CYP27B1 EEF1AKMT3 METTL1 RBM48 MGC16142 LRRD1
GATAD1 ANKIB1 PEX1 KRIT1 PIP4K2C SAMD9L DLX5 DLX6 DLX6-AS1 C12orf71 SDHAF3 MARCHF9 TSPAN31 CDK4 SEM1 HEPACAM2 TFPI2 GNGT1 ARHGEF25 B4GALNT1 SLC26A10P DTX3 DEFA1 DEFA1B VPS50
GNG11 OS9 FOXC1 LOC100506136 COL1A2 NBEAP1 FAM133B MIR4652 MIR653 MIR489 CALCR BET1 CDK6 AGAP2-AS1 AGAP2 MED21 LOC400927 MIR591

Low copy number (284):
DGCR2, LINC02249, USP18, BCRP2, PTPN14, SLC12A1, NAGA, PHETA2, SMDT1, HNRNPA3P1, LINC00619, LINC00841, BRINP3, CAPN2, OGFRP1, TCF20, RNU12, CYB5R3, ATP5MGL, A4GALT, POLDIP3, NDUFA6, CYP2D6, CYP2D7, USP32P1,
SRRM3, TTTY18, TTTY19, KCNMA1, ARFGAP3, DGCR11, FGF7P3, NDUFA6-DT, DGCR5, PACSIN2, TTLL1, PSMG4, CLDN5, LINC00895, P2RX6P, P2RX6, SLC7A4, LRRC74BNL, ITGA1, SERPIND1, MCAT, BIK, TSPO, POM121L4P, SERHL,
RRP7A, IZUMO4, CRKL, UFD1, ONECUT3, LRRC74B, AIFM3, GP1BB, SEPT5-GP1BB, SEPTIN5, KLHL22, DGCR6L, MIR1286, RTN4R, SNAP29, TOP3B, TTLL12, BMS1P20, TMEM191A, PNPLA3, PARVG, AP3D1, MOB3A, EFCAB6-AS1, PPM1F,
MRPL40, C22orf39, PEX26, TUBA8, LINC00840, ANKRD62P1-PARP4P3, THAP7-AS1, TBX1, ZNF74, HIC2, MKNK2, CSNK1G2-AS1, BTBD2, GTSE1-DT, PKDREJ, CDPF1, TTC38, GTSE1, TRMU, PPARA, RTL6, YPEL1, SAMM50, VPREB1, ESS2,
TSSK2, LINC00207, LINC00229, MIR301B, MIR130B, MIR4761, THAP7, LZTR1, SCARF2, NUP50-DT, MIR1249, KIAA0930, UPK3A, CSNK1G2, TMEM191C, MIR4762, WNT7B, PRR34-AS1, LOC730668, PRR34, LINC00899, MIR4763, MIRLET7A3, MIRLET7B, MIR648,
FLJ41941, CCT8L2, PNPLA5, MIR3619, MPPED1, GSC2, HSFY1P1, CECR2, ATP6V1E1, MED15, MIR3198-1, CDC45, SMC1B, RIBC2, MICAL3, CECR3, HDHD5-AS1, TMEM121B, SDF2L1, BID, GGT3P, NFAM1, RABL2B, PARVB, DGCR6,
SULT4A1, MIRLET7BHG, TTTY22, ADA2, IL17RA, CECR7, LINC00896, LOC284865, COMT, LOC388849, ZDHHC8, TRMT2A, RANBP1, MIR3618, MIR185, TPTEP1, NUP50, HDHD5, CERK, RRP7BP, SHISAL1, LINC00898, YDJC, UBE2L3, BCL2L13,
GRAMD4, MIR1306, TXNRD2, LINC00842, SIRAL2, ATXN10, GAB4, PI4KAP2, DGCR8, ARHGAP8, KLRC2, PPIL2, SERHL2, HCG4B, FBLN1, SLC25A1, ACR, CCDC116, MIR3201, CELSR1, SCUBE1, EFCAB6, HIRA, SYN3, OR2T10,
DPYD, MAPK8IP2, OR2T11, ARVCF, MAPK1, MIR4535, PHF21B, LOC90834, LOC284933, PIM3, IL17REL, PI4KA, ALG12, TANGO2, ZBED4, SCO2, SYCE3, KLHDC7B, ARSA, AFF2, TUBGCP6, RPL23AP82, GNB1L, RTL10, BRD1,
LMF2, MIOX, NCAPH2, ADM2, MOV10L1, ADAM6, MIR548AI, HDAC10, MAPK12, CLTCL1, CHKB-DT, SHANK3, PANX2, TRIM49, TMEM191B, PI4KAP1, RIMBP3, TYMP, MAPK11, XKR3, MLC1, PLXNB2, AGO2, CHKB, OR10H4,
LINC00661, LINC00905, OR10H1, UCA1, DENND6B, CIB3, FAM32A, RAB8A, HSH2D, PRR5, PGA3, SELENOO, TRABD, TPM4, KLF2, CRELD2, EPS15L1, VIRMA, PGA4, TMEM163, ANKRD30BP2, AP1M1, EXD3, SBF1, MIR5009,
ZNF280A, ZNF280B, TBC1D22A, LOC648691, PRAME, PPP6R2, MAMDC2, POM121L1P, GGTLC2
